Anaplastic large B-cell lymphoma
Homo sapiens, DisGeNET, all sources

UMLS: C1321546
Class: Neoplastic Process

Score 0.1 to 0.3 (1):
- ALK (ALK receptor tyrosine kinase)

Score below 0.1, mostly text-mined (16):
EML4, EGFR, NPM1, BCL2A1, CEBPB, MYCN, PTN, ROS1, SATB1, SDC1, SDC3, RMDN1, RMDN3, SYBU, RMDN2, MIR155
